# familial hyperinflammatory lymphoproliferative immunodeficiency

Organism: Homo sapiens
Source: GenCC gene-disease validity submissions

Genes (1):
- NCKAP1L (NCK associated protein 1 like): supportive (autosomal recessive, Orphanet) PMID:32766723

Identifier: MONDO:0850069
